Disease: hyper IgE syndrome
Species: Mus musculus
Database: Alliance of Genome Resources disease annotations
Description: A hyperimmunoglobulin syndrome that is characterized by eczema, distinct facial features, a tendency to experience bone fractures and recurrent bacterial infections of the skin and lungs.
Identifier: DOID:0080545
Synonyms: HIE Syndrome; HIE syndromes; Hyper-IgE Syndromes; Hyperimmunoglobulinemia E Syndrome; Hyperimmunoglobulinemia E Syndromes; hyperimmunoglobulin E recurrent infection syndrome
Parent terms: is a hyperimmunoglobulin syndrome; is a phagocyte bactericidal dysfunction
Child terms with annotated genes: hyper IgE recurrent infection syndrome 2 (1); autosomal recessive hyper-IgE syndrome 3 with recurrent infections (1); hyper IgE recurrent infection syndrome 4 (1); immunodeficiency 35 (1); autosomal dominant hyper-IgE syndrome 1 with recurrent infections (2)
Evidence codes: IEA electronic annotation

Associated genes (2):
- Il6ra (interleukin 6 receptor, alpha): implicated via orthology, IEA based on IL6R (Hsa)
- Stat6 (signal transducer and activator of transcription 6): implicated via orthology, IEA based on STAT6 (Hsa)

Further genes annotated to more specific terms (6):
- Tyk2 (tyrosine kinase 2)
- Stat3 (signal transducer and activator of transcription 3)
- Zfp341 (zinc finger protein 341)
- Dock8 (dedicator of cytokinesis 8)
- Il6st (interleukin 6 signal transducer)
- Il4ra (interleukin 4 receptor, alpha)
